Organism: Homo sapiens
Source: ChEA3 tissue library, circulatory
Content: genes co-expressed with the factor in samples of this tissue

Co-expressed genes (300):
RP11-1217F2.9, SNX18P27, OR2L3, CTD-2011G17.1, MAGEA13P, RP11-740C1.2, USP9YP11, RP11-738O11.13, KPRP, RNASEH2CP1, RP11-864G5.8, KRTAP1-1, KRTAP13-2, LCE1F, SRY, OR8B3, SPRR2D, OR9R1P, KRTAP4-9, RP11-432M8.13, SOX3, CCK, KNOP1P3, MS4A12, KRTAP21-2,
LCE2A, SPRR2F, AMY1C, TGIF2LY, CLDN17, VPS25P1, OR8A1, MARK2P15, RP11-62C3.8, SP7, SNRPCP15, KRTAP19-1, KRTAP4-7, PLLP, SPRR2A, OR4A16, RP11-157E21.3, H4C1, H2BC12, HORMAD2, PPP4R3C, AK3P2, CEACAMP8, H2AC7, H4C10P,
AP003385.2, RP11-375N9.2, CTB-31C7.3, RP11-511P7.4, RP5-930J4.5, EXOGP1, H3C4, H2BC12L, CTD-3233P19.7, SPANXN4, NOL4, OR8D1, CTD-2545G14.2, RP11-745A24.1, WDR38, H3C11, OR7E23P, TENT5D, SEBOX, RP11-170N16.1, RP11-305E17.4, RP5-1116H23.1, SPANXN1, RP13-672B3.5, H1-2,
RP11-116O11.2, KRT23, H2BC14, H2AC12, SLC17A3, AC133141.1, CDC42EP3P1, H2BC15, HIGD1AP8, GAGE12E, RP11-44N21.2, PLCG2, TUBB4BP3, VN2R10P, KDM1A, HES3, RBPMSLP, RPL31P56, RPL35AP31, RP5-1065J22.4, AC109829.1, CRYZP2, RPL9P8, RP13-766D20.1, IGLJCOR18,
PLPPR5, RAG2, USP17L3, H2BC21, AC005077.5, H4C11, RP11-15H20.2, YRDCP1, SPRR2E, RP11-1212A22.8, OR5B19P, SACK1A, RP11-294L11.1, VDAC1, RP11-57B24.2, SLC2A3P4, ADSL, TNFRSF10D, AC006499.5, H2AC21, PCDHAC1, KRT8P29, CCT3, H2BC3, RP11-146B14.1,
TRBV5-4, PNLIPRP3, AP000647.3, AMELY, H2AC13, GSC2, LENEP, C1QBP, H3C2, THOC5, U91328.2, H2AC16, FOCAD, TTC39DP, PPP4R1, MIP, PWP1, CBX3P4, VWC2L, KCTD4, UCK2, FRG2JP, H2BC17, MTCO3P29, H2BC5,
AC006960.5, UGT2B26P, TEX13D, COP1, H3C8, CTC-559E9.13, RPL7AP65, H2BC18, RP11-98D18.7, H4C5, PTDSS1, RP11-173G21.1, RP11-343C2.10, AC016717.1, NUP205, NUP88, TMPRSS11E, H2BC8, PGAM5, RAF1P1, RP11-815I22.1, FBXW4P1, EIF3B, ZPLD1, H3C6,
H2BC6, RP11-1J4.1, BNIP3P10, SLC25A14P1, RPL7L1P12, STK17A, CERK, H2AC8, PSG11, KRTAP4-8, OR5B3, H4C13, TMEM139, RP11-500G9.1, COX6B1P5, RP11-145A3.4, NUP133, YARS2, PDCD2, E2F6P3, RP11-117N2.2, RP11-381E24.4, H4C8, RP11-174F8.1, DNM1P38,
ACOT9, PHB2, FKBP4, HTR3C, SACS, RP13-488H8.1, H2AC17, CIMIP7, KRT8P2, CTD-3244O18.5, H3C7, FREY1, AC009237.17, AC009238.7, H4C9, RPL39, ZNF511-PRAP1, H1-4, CAPNS2, PGAM1P7, H4C6, EHF, SMIM12, H2BC9, AC016831.3,
CCT2, EIF4A1, PLEKHG7, SPATA31H1, RRP36, DRG1, DHX8, BZW2, RPS3AP2, NF2, H2BC11, H3C12, VDAC2, ZW10, RNY4P13, RIMBP3C, RP11-125F14.2, TAS2R2, GGTLC3, H3-7, INTS10, RP11-673C5.1, H1-5, H2BC13, CYCSP40,
CNTNAP3P2, RP11-457D20.2, ZNF627, RP11-700F16.2, H4C2, H4C16, NUP93, AC011999.1, RP11-644F5.12, ATP5F1AP1, TBC1D3H, RP11-536P16.2, ZNF443, TCP1, KRT18P15, SF3B3, RP11-107P7.1, H2AC15, RPL6P5, AC011406.2, OR51B4, RP11-241F15.9, TUBB1, XPNPEP1, ACAA2,
ZNF263, TMPRSS11F, GEMIN5, PI3, TRIM27, KRT8P5, CTC-308K20.4, CDY6P, ACKR5, RTCB, XRN2, RP11-403D15.1, HOMER1, RP13-16H11.9, XXBAC-B476C20.11, NTAN1, SPANXN2, C11orf16, H2BC10, SNAP23P1, ART2P, NUP210L, RPS2P41, SRI, RPS7

Transcription factor: NR1H4 (nuclear receptor subfamily 1 group H member 4)
